GO term: intramolecular phosphotransferase activity
Species: Xenopus tropicalis
Database: Gene Ontology annotations
Description: Catalysis of the transfer of a phosphate group from one position to another within a single molecule.
Identifier: GO:0016868
Synonyms: intramolecular transferase activity, phosphotransferases; phosphomutase activity; phosphotransferase activity, with regeneration of donors, apparently catalyzing intramolecular transfers
Parent terms: is a intramolecular transferase activity
Child terms with annotated genes: bisphosphoglycerate mutase activity (3); phosphoacetylglucosamine mutase activity (1); phosphoglucomutase activity (3); phosphomannomutase activity (2); phosphoglycerate mutase activity (3); phosphopentomutase activity (1)
Aspect: molecular function
Evidence codes: IEA electronic annotation

Genes annotated directly: enables, IEA (8):
bpgm, pgam2, pgm1, pgm3, pgm5, pgam1, pgm2, pgm2l1

Further genes annotated to more specific terms (2):
- pmm1 (phosphomannomutase 1)
- pmm2 (phosphomannomutase 2)
